# Calvarial skull defect

Organism: Homo sapiens
Source: DisGeNET, all sources
Class: Anatomical Abnormality

Score 0.1 to 0.3 (19):
HSPG2, RBPJ, LBR, LETM1, NOTCH1, NSD2, NELFA, WNT7A, BMS1, GRIP1, DLL4, ARHGAP31, DOCK6, ALX4, FRAS1, COL18A1, UBR1, EOGT, FREM2

Score below 0.1, mostly text-mined (3):
- MSX2 (msh homeobox 2)
- PCYT1A (phosphate cytidylyltransferase 1A, choline)
- CERNA3 (competing endogenous lncRNA 3 for miR-645)

UMLS: C4025787
